# 18358739-Table1a

Organism: Homo sapiens
Source: Harmonizome dataset GeneSigDB Published Gene Signatures
Set type: PubMedID
Association: gene-PubMedID associations by PubMedID of publication reporting gene signature
Measurement: association by data aggregation

Genes (19):
- IL18 (interleukin 18)
- CCL3L1 (C-C motif chemokine ligand 3 like 1)
- IL6 (interleukin 6)
- CXCL10 (C-X-C motif chemokine ligand 10)
- IL10RA (interleukin 10 receptor subunit alpha)
- CCL8 (C-C motif chemokine ligand 8)
- CXCL2 (C-X-C motif chemokine ligand 2)
- IL15RA (interleukin 15 receptor subunit alpha)
- CCL4 (C-C motif chemokine ligand 4)
- IL1B (interleukin 1 beta)
- CCL5 (C-C motif chemokine ligand 5)
- IL10 (interleukin 10)
- CXCL1 (C-X-C motif chemokine ligand 1)
- CCL20 (C-C motif chemokine ligand 20)
- CMKLR1 (chemerin chemokine-like receptor 1)
- IL2RB (interleukin 2 receptor subunit beta)
- IL27RA (interleukin 27 receptor subunit alpha)
- CCL15 (C-C motif chemokine ligand 15)
- CCL2 (C-C motif chemokine ligand 2)

Study: PMID:18358739
Link: http://genesigdb.org/genesigdb/signaturedetail.jsp?signatureId=18358739-Table1a
